Disease: Infantile Sialic Storage Disease
Species: Rattus norvegicus
Database: Rat Genome Database disease ontology annotations
Identifier: DOID:9003820
Synonyms: infantile form sialuria; infantile form sialurias; infantile sialic acid storage disease; infantile sialic acid storage disorder; infantile sialic acid storage disorder (ISSD); ISSD
Parent terms: is a sialuria
Evidence codes: ISO sequence orthology

Genes annotated directly (1):
- Slc17a5 (solute carrier family 17 member 5): ISO from OMIM; ISO from ClinVar PMID:10581036
